cell-cell contact zone
Gallus gallus, Gene Ontology annotations

Extended zone of intimate apposition between two cells containing one or more types of intercellular junctions, e.g., the intercalated disk of muscle.

Identifier: GO:0044291
Synonyms: cell cell contact zone
Parent terms: is a cell-cell junction
Child terms with annotated genes: intercalated disc (27)
Aspect: cellular component
Evidence codes: IBA biological aspect of ancestor; IEA electronic annotation; ISS sequence or structural similarity

Genes annotated directly (5):
- FLCN (folliculin): colocalizes with, ISS; IEA
- AJAP1 (adherens junctions associated protein 1): is active in, IBA | located in, IEA
- BLOC1S6 (biogenesis of lysosomal organelles complex 1 subunit 6): is active in, IBA; IEA
- VCL (vinculin): is active in, IBA | located in, IEA
- JAM3 (junctional adhesion molecule 3): is active in, IBA | located in, IEA

Genes annotated directly: located in, IEA (11):
- A0A8V0Z084
- BAIAP2L2 (BAI1 associated protein 2 like 2)
- FGFRL1 (fibroblast growth factor receptor-like 1)
- GJA1 (gap junction protein alpha 1)
- JAM2 (junctional adhesion molecule 2)
- NECTIN1 (nectin cell adhesion molecule 1)
- NECTIN3 (nectin cell adhesion molecule 3)
- PECAM1 (platelet and endothelial cell adhesion molecule 1)
- RAP2B (RAP2B, member of RAS oncogene family)
- SCRIB (scribble planar cell polarity protein)
- TJP2 (tight junction protein 2)

Further genes annotated to more specific terms (26):
A0A8V0YZ16 ATP1B1 CDH2 CTNNA1 CTNNA3 CTNNB1 DES DSG2 DSP FGF13 FHOD1 GJA5 ITGB1 ITGB6 JUP LOC395944 NRAP OBSCN PGM5 PKP2 SCN4B SCN5A SLC31A1 SPTAN1 TSTD1
XIRP1
